Anorexia
Rattus norvegicus, Rat Genome Database disease ontology annotations

The lack or loss of APPETITE accompanied by an aversion to food and the inability to eat. It is the defining characteristic of the disorder ANOREXIA NERVOSA.

Identifier: DOID:9001109
Synonyms: Anorexias
Parent terms: is a Digestive Signs and Symptoms
Evidence codes: IDA direct assay; IEP expression pattern; IMP mutant phenotype; ISO sequence orthology

Genes annotated directly (33):
- Crhr1 (corticotropin releasing hormone receptor 1): ISO from CTD PMID:16420149
- Crh (corticotropin releasing hormone): IDA PMID:12429558; ISO from CTD PMID:16420149 | induces, IDA PMID:11981590
- Htr4 (5-hydroxytryptamine receptor 4): ISO from CTD PMID:15146954
- Npy1r (neuropeptide Y receptor Y1): IEP PMID:17234300
- Il1b (interleukin 1 beta): IEP PMID:22902858; ISO from CTD PMID:12077204
- Gpx1 (glutathione peroxidase 1): treatment, ISO PMID:12005352
- Tnfrsf10b (TNF receptor superfamily member 10b): ISO from CTD PMID:19652058
- Htr1b (5-hydroxytryptamine receptor 1B): IEP PMID:15698923
- Oprl1 (opioid related nociceptin receptor 1): treatment, IDA PMID:11981590
- Ptgs2 (prostaglandin-endoperoxide synthase 2): treatment, IMP PMID:22902858
- Tnf (tumor necrosis factor): ISO from CTD PMID:25392278
- Tnfrsf1a (TNF receptor superfamily member 1A): ISO from CTD PMID:18801959
- Gnas (GNAS complex locus): ISO from ClinVar PMID:11784876
- Gba1 (glucosylceramidase beta 1): ISO from ClinVar PMID:1487244
- Il2 (interleukin 2): ISO from CTD PMID:8635092
- Mapt (microtubule-associated protein tau): ISO from ClinVar
- Abat (4-aminobutyrate aminotransferase): IMP PMID:6534893
- Npy (neuropeptide Y): IEP PMID:17234300; ISO from CTD PMID:16084549
- Cpa1 (carboxypeptidase A1): ISO from ClinVar PMID:23955596
- Ghrl (ghrelin and obestatin prepropeptide): ISO PMID:15788704
- Crhr2 (corticotropin releasing hormone receptor 2): IDA PMID:17050037; ISO from CTD PMID:17627984
- Il1a (interleukin 1 alpha): IEP PMID:8748250
- Tac1 (tachykinin, precursor 1): ISO from CTD PMID:30336258
- Dbh (dopamine beta-hydroxylase): IMP PMID:20554938
- Hadha (hydroxyacyl-CoA dehydrogenase trifunctional multienzyme complex subunit alpha): ISO from ClinVar PMID:10352164
- Slc4a1 (solute carrier family 4 member 1 (Diego blood group)): ISO from ClinVar PMID:25741868
- Ucn2 (urocortin 2): ISO from CTD PMID:17627984
- Cck (cholecystokinin): ISO from CTD PMID:22903826
- Il1rn (interleukin 1 receptor antagonist): IEP PMID:9688694; ISO from CTD PMID:25392278
- Pyy (peptide YY): ISO from CTD PMID:22903826
- Gcg (glucagon): ISO from CTD PMID:21824258
- Npsr1 (neuropeptide S receptor 1): IMP PMID:19821837
- Gip (gastric inhibitory polypeptide): ISO from CTD PMID:28633506
